diabetes mellitus
Homo sapiens, Harmonizome dataset HPO Gene-Disease Associations

Link: http://compbio.charite.de/hpoweb/showterm?id=HP:0000819
Set type: phenotype
Association: gene-phenotype associations by mapping disease genes to disease phenotypes
Measurement: association by data aggregation

Genes (214):
ABCA4, ABCC8, AGPAT2, AIP, AIRE, AKT2, ALAS2, ALMS1, AR, ARL2BP, ARL6, ARMC5, ATM, BAZ1B, BBS1, BBS10, BBS12, BBS2, BBS4, BBS5, BBS7, BBS9, BEST1, BLK, BLM,
BSCL2, CA4, CAV1, CDHR1, CEL, CEP290, CERKL, CFAP418, CISD2, CLIP2, CLRN1, CNBP, CNGA1, CNGB1, CP, CRB1, CRX, CTC1, CTNS, DCAF17, DHDDS, DKC1, EDA, EDA2R, EIF2AK3,
ELN, EYS, FAM161A, FBN1, FGFR1, FOS, FOXC2, FOXP3, FSCN2, FUZ, FXN, GATA6, GCK, GJA1, GJB3, GJB4, GLIS3, GTF2I, GTF2IRD1, GUCA1B, HAMP, HBB, HESX1, HFE, HJV,
HLA-DQB1, HLA-DRB1, HMGA1, HMGA2, HNF1A, HNF1B, HNF4A, IDH3B, IER3IP1, IFT27, IMPDH1, IMPG2, INS, INSR, KCNJ11, KCTD1, KIZ, KLF11, KLHL7, LEMD3, LHX1, LIG4, LIMK1, LMNA, LRAT,
LZTFL1, MAK, MERTK, MKKS, MKS1, MT-CO1, MT-CO2, MT-CO3, MT-ND1, MT-ND4, MT-ND5, MT-ND6, MT-TE, MT-TF, MT-TH, MT-TK, MT-TL1, MT-TQ, MT-TS1, MT-TS2, MT-TW, NDN, NDP, NEK2, NEUROD1,
NHP2, NKX2-5, NOP10, NR2E3, NRL, OFD1, OTX2, PAX4, PCARE, PCNT, PDE11A, PDE4D, PDE6A, PDE6B, PDE6G, PDE8B, PDX1, PIK3R1, PLCD1, PLIN1, PNPLA2, POC1A, POLD1, PPARG, PPP1R3A,
PRCD, PRKACA, PRKAR1A, PROKR2, PROM1, PRPF3, PRPF31, PRPF4, PRPF6, PRPF8, PRPH2, PRSS1, PSTPIP1, PTF1A, RBP3, RDH12, RFC2, RGR, RHO, RLBP1, ROM1, RP1, RP2, RP9, RPE65,
RPGR, RTEL1, SAG, SARS2, SBDS, SEMA4A, SHH, SLC16A2, SLC19A2, SLC29A3, SLC7A14, SNRNP200, SNRPN, SOX2, SOX3, SPATA7, SPINK1, TBL2, TERC, TERT, TINF2, TOPORS, TRIM32, TTC8, TTPA,
TUB, TULP1, TWNK, UBR1, USB1, USH2A, VANGL1, WDPCP, WFS1, WRAP53, WRN, ZFP57, ZMPSTE24, ZNF513
